Compound: DIBENZOYLMETHANE
Species: Homo sapiens
Database: Probes & Drugs

Targets (8):
- ALOX15 (arachidonate 15-lipoxygenase): biochemical pActivity 5.0
- CYP3A4 (cytochrome P450 family 3 subfamily A member 4): biochemical pActivity 4.9
- HPGD (15-hydroxyprostaglandin dehydrogenase): biochemical pActivity 4.4
- KDM4E (lysine demethylase 4E): biochemical pActivity 4.55
- MAPT (microtubule associated protein tau): biochemical pActivity 5.05
- RORC (RAR related orphan receptor C): biochemical pActivity 5.25
- SMN1 (survival of motor neuron 1, telomeric): biochemical pActivity 4.9
- TDP1 (tyrosyl-DNA phosphodiesterase 1): biochemical pActivity 4.65
